N-terminal peptidyl-serine trimethylation (GO:0035573)
Homo sapiens, miEAA, GO Annotations indirect mature

microRNAs (29):
hsa-miR-10a-5p, hsa-miR-1224-3p, hsa-miR-1226-3p, hsa-miR-124-3p, hsa-miR-1303, hsa-miR-1915-5p, hsa-miR-193b-5p, hsa-miR-29a-5p, hsa-miR-3064-5p, hsa-miR-3116, hsa-miR-3149, hsa-miR-3200-3p, hsa-miR-3622a-3p, hsa-miR-3622b-3p, hsa-miR-411-5p, hsa-miR-4433a-5p, hsa-miR-4437, hsa-miR-4662a-5p, hsa-miR-4674, hsa-miR-4690-3p, hsa-miR-483-5p, hsa-miR-562, hsa-miR-5685, hsa-miR-6504-5p, hsa-miR-661,
hsa-miR-6765-3p, hsa-miR-6832-5p, hsa-miR-6872-3p, hsa-miR-7856-5p
